# L-leucine transport

Organism: Gallus gallus
Source: Gene Ontology annotations
Aspect: biological process
Evidence codes: IBA biological aspect of ancestor; IEA electronic annotation

The directed movement of L-leucine, 2-amino-4-methylpentanoic acid, into, out of or within a cell, or between cells, by means of some agent such as a transporter or pore.

Genes annotated directly (2):
- SLC6A15 (solute carrier family 6 member 15): involved in, IBA; IEA
- SLC6A17 (solute carrier family 6 member 17): involved in, IBA

Genes annotated directly: involved in, IEA (4):
- SLC43A2 (solute carrier family 43 member 2)
- SLC7A6 (solute carrier family 7 member 6)
- SLC7A5 (solute carrier family 7 member 5)
- LLGL2 (LLGL2, scribble cell polarity complex component)

Further genes annotated to more specific terms (1):
- SLC7A4 (solute carrier family 7 member 4)

Identifier: GO:0015820
Parent terms: is a branched-chain amino acid transport; is a neutral amino acid transport; is a L-amino acid transport
Child terms with annotated genes: L-leucine import across plasma membrane (2)
